Organism: Canis lupus familiaris
Source: Gene Ontology annotations
Aspect: cellular component
Evidence codes: IBA biological aspect of ancestor; IEA electronic annotation

Genes annotated directly (1):
- SLC15A2 (solute carrier family 15 member 2): is active in, IEA | located in, IEA

Genes annotated directly: located in, IEA (42):
- A0A8I3NRG2
- A0A8I3RZ11
- ANXA3 (annexin A3)
- APPL2 (adaptor protein, phosphotyrosine interacting with PH domain and leucine zipper 2)
- CORO1A (coronin 1A)
- DLA-12 (MHC class I DLA-12)
- DLA-79 (MHC class Ib)
- DLA88 (MHC class I DLA-88)
- HVCN1 (hydrogen voltage gated channel 1)
- INPP5B (inositol polyphosphate-5-phosphatase B)
- LOC119876868 (DLA class I histocompatibility antigen, A9/A9 alpha chain-like)
- OCRL (OCRL inositol polyphosphate-5-phosphatase)
- P18466
- QTRT1 (queuine tRNA-ribosyltransferase catalytic subunit 1)
- RAB10 (RAB10, member RAS oncogene family)
- RAB11A (RAB11A, member RAS oncogene family)
- RAB11B (RAB11B, member RAS oncogene family)
- RAB20 (RAB20, member RAS oncogene family)
- RAB22A (RAB22A, member RAS oncogene family)
- RAB23 (RAB23, member RAS oncogene family)
- RAB29 (RAB29, member RAS oncogene family)
- RAB31 (RAB31, member RAS oncogene family)
- RAB32 (RAB32, member RAS oncogene family)
- RAB34 (RAB34, member RAS oncogene family)
- RAB38 (RAB38, member RAS oncogene family)
- RAB39A (RAB39A, member RAS oncogene family)
- RAB43 (RAB43, member RAS oncogene family)
- RAB5A (RAB5A, member RAS oncogene family)
- RAB7A (RAB7A, member RAS oncogene family)
- RAB7B (RAB7B, member RAS oncogene family)
- RAB8A (RAB8A, member RAS oncogene family)
- RAB8B (RAB8B, member RAS oncogene family)
- RAB9A (RAB9A, member RAS oncogene family)
- RAB9B (RAB9B, member RAS oncogene family)
- RILP (Rab interacting lysosomal protein)
- SLC48A1 (solute carrier family 48 member 1)
- SLC9A9 (solute carrier family 9 member A9)
- SYT7 (synaptotagmin 7)
- TAPBP (TAP binding protein)
- TCIRG1 (T cell immune regulator 1, ATPase H+ transporting V0 subunit a3)
- TLR2 (toll like receptor 2)
- VAMP7

Genes annotated directly: is active in, IBA | located in, IEA (4):
- PIKFYVE (phosphoinositide kinase, FYVE-type zinc finger containing)
- PIP4P1 (phosphatidylinositol-4,5-bisphosphate 4-phosphatase 1)
- PIP4P2 (phosphatidylinositol-4,5-bisphosphate 4-phosphatase 2)
- SLC11A1 (solute carrier family 11 member 1)

Further genes annotated to more specific terms (1):
- LAMP1 (lysosomal associated membrane protein 1)

GO term: phagocytic vesicle membrane
The lipid bilayer surrounding a phagocytic vesicle.
Identifier: GO:0030670
Synonyms: phagosome membrane
Parent terms: is a endocytic vesicle membrane; part of phagocytic vesicle
Child terms with annotated genes: early phagosome membrane (2); phagolysosome membrane (1)
